NONMMUG035456
Mus musculus, miEAA, NPInter mature

microRNAs (7):
- mmu-miR-1192
- mmu-miR-143-3p
- mmu-miR-146a-5p
- mmu-miR-146b-5p
- mmu-miR-495-3p
- mmu-miR-665-3p
- mmu-miR-882
